thiamine pyrophosphate transmembrane transport
Aspergillus nidulans FGSC A4, Gene Ontology annotations

The process in which thiamine pyrophosphate is transported across a membrane.

Identifier: GO:0030974
Synonyms: thiamin diphosphate transport; thiamin pyrophosphate transport; thiamine diphosphate transport; TPP transport
Parent terms: is a quaternary ammonium group transport; is a organophosphate ester transport; is a thiamine transmembrane transport
Aspect: biological process
Evidence codes: IBA biological aspect of ancestor

Genes annotated directly (1):
- tpc1: involved in, IBA
